TOZASERTIB
Homo sapiens, DGIdb

Targets (70):
- MAP3K10 (mitogen-activated protein kinase kinase kinase 10): DTC
- LCK (LCK proto-oncogene, Src family tyrosine kinase): DTC
- MAP2K1 (mitogen-activated protein kinase kinase 1): DTC
- LRRK2 (leucine rich repeat kinase 2): DTC
- MELK (maternal embryonic leucine zipper kinase): DTC
- AXL (AXL receptor tyrosine kinase): DTC
- IRAK4 (interleukin 1 receptor associated kinase 4): DTC
- PLK4 (polo like kinase 4): inhibitor; DTC
- SIK2 (salt inducible kinase 2): DTC
- MST1R (macrophage stimulating 1 receptor): DTC
- NTRK2 (neurotrophic receptor tyrosine kinase 2): DTC
- RPS6KB1 (ribosomal protein S6 kinase B1): DTC
- ALK (ALK receptor tyrosine kinase): DTC
- JAK2 (Janus kinase 2): DTC
- FLT3 (fms related receptor tyrosine kinase 3): DTC
- AURKB (aurora kinase B): inhibitor; ChEMBL, DTC, GuideToPharmacology, TALC, TdgClinicalTrial
- CDK19 (cyclin dependent kinase 19): DTC
- ACVR1 (activin A receptor type 1): DTC
- GMNN (geminin DNA replication inhibitor): DTC
- LTK (leukocyte receptor tyrosine kinase): DTC
- PRKD2 (protein kinase D2): DTC
- PAK1 (p21 (RAC1) activated kinase 1): DTC
- NTRK3 (neurotrophic receptor tyrosine kinase 3): DTC
- PDPK1 (3-phosphoinositide dependent protein kinase 1): DTC
- SMARCA4 (SWI/SNF related BAF chromatin remodeling complex subunit ATPase 4): CIViC
- ROS1 (ROS proto-oncogene 1, receptor tyrosine kinase): DTC
- KDR (kinase insert domain receptor): DTC
- MARK2 (microtubule affinity regulating kinase 2): DTC
- PKN2 (protein kinase N2): DTC
- EPHA2 (EPH receptor A2): DTC
- PRKCZ (protein kinase C zeta): DTC
- PDGFRB (platelet derived growth factor receptor beta): DTC
- ABL2 (ABL proto-oncogene 2, non-receptor tyrosine kinase): inhibitor; DTC
- FYN (FYN proto-oncogene, Src family tyrosine kinase): DTC
- ABL1 (ABL proto-oncogene 1, non-receptor tyrosine kinase): DTC
- AURKC (aurora kinase C): inhibitor; ChEMBL, GuideToPharmacology, TALC, TdgClinicalTrial
- MAP4K5 (mitogen-activated protein kinase kinase kinase kinase 5): inhibitor; DTC
- FGFR3 (fibroblast growth factor receptor 3): DTC
- MAP3K20 (mitogen-activated protein kinase kinase kinase 20): DTC
- TNK1 (tyrosine kinase non receptor 1): inhibitor; DTC
- YES1 (YES proto-oncogene 1, Src family tyrosine kinase): DTC
- BRSK1 (BR serine/threonine kinase 1): DTC
- EGFR (epidermal growth factor receptor): DTC
- RET (ret proto-oncogene): inhibitor; DTC
- ITK (IL2 inducible T cell kinase): DTC
- PAK4 (p21 (RAC1) activated kinase 4): DTC
- SRC (SRC proto-oncogene, non-receptor tyrosine kinase): DTC
- SLK (STE20 like kinase): DTC
- MAPK10 (mitogen-activated protein kinase 10): DTC
- AURKA (aurora kinase A): inhibitor; ChEMBL, DTC, GuideToPharmacology, TALC, TdgClinicalTrial
- CSNK2A1 (casein kinase 2 alpha 1): inhibitor; DTC
- LIMK1 (LIM domain kinase 1): DTC
- TAOK1 (TAO kinase 1): DTC
- FGFR1 (fibroblast growth factor receptor 1): DTC
- TYK2 (tyrosine kinase 2): DTC
- NTRK1 (neurotrophic receptor tyrosine kinase 1): DTC
- BLK (BLK proto-oncogene, Src family tyrosine kinase): DTC
- MARK3 (microtubule affinity regulating kinase 3): DTC
- BTK (Bruton tyrosine kinase): DTC
- MYLK (myosin light chain kinase): inhibitor; DTC
- INSR (insulin receptor): DTC
- FLT4 (fms related receptor tyrosine kinase 4): DTC
- STK11 (serine/threonine kinase 11): inhibitor; DTC
- PRKAA1 (protein kinase AMP-activated catalytic subunit alpha 1): DTC
- FLT1 (fms related receptor tyrosine kinase 1): DTC
- TYRO3 (TYRO3 protein tyrosine kinase): DTC
- MINK1 (misshapen like kinase 1): DTC
- MAP2K2 (mitogen-activated protein kinase kinase 2): DTC
- LYN (LYN proto-oncogene, Src family tyrosine kinase): DTC
- MARK4 (microtubule affinity regulating kinase 4): DTC
